ZNF649 (zinc finger protein 649)
Homo sapiens, ChEA3, GTEx co-expression library

Content: the 300 genes whose expression follows the factor's most closely across GTEx samples

Co-expressed genes (300):
POLR1F, AEBP2, ZNF134, PITPNB, CDC73, SMU1, UEVLD, LSM14A, ZNF322, ZNF17, METTL16, AIRIM, C11orf58, FOXN3, CDYL, ZXDA, ZNF343, KLHL20, PBRM1, SMARCE1, PURA, YAP1, RAB3GAP1, CWC22, ESYT2,
ZNF501, TMEM43, ZZZ3, STAG1, ZNF615, MID2, ZNF416, CSNK1A1, AAR2, SRFBP1, CFAP97, ZNF639, RTL8B, BMPR1A, DPH6, CLIC4, FBXO28, CRTC3, DDX18, ZNF16, DHX29, POLA1, PTPN14, AP4E1, MSRB3,
MBNL1, ZNF383, DDX50, CWF19L2, GPR21, RBM27, ZNF880, NUFIP1, MMGT1, PRIMPOL, ROCK1, EIF2S1, TCF12, LPP, ZNF699, MCMBP, ZNF256, KTN1-AS1, ZNF71, SETMAR, LATS1, CORO1C, FOXJ2, STXBP4, LINC01265,
HMGN4, TEAD3, ASH1L, KCTD10, ALKBH8, GNB4, ZNF584, FERMT2, RALGAPA1P1, SEC24B, AIMP1, PPP2R5E, SMAD5, SBDS, ATL3, PCDHGB6, ZNF136, PUM1, KRR1, KDSR, TWSG1, ZNF84, PCDHGB3, NUP54, BCOR,
VCL, PPP1R8, FBXO8, COPS2, NSRP1, EEA1, RAB23, ANAPC10, ZNF561-AS1, EPC2, PIK3CA, RSF1, ARSA, SHPRH, ZFYVE27, ESD, ERCC6L2, KCTD18, PALLD, SSBP2, RO60, TAF5L, TMEM117, OTUD6B, EVC2,
UTP15, OPN1SW, TYW3, WWTR1, ATF7, NR2C2AP, IMMP2L, RPA1, SEPTIN10, PPP1R12A, CALD1, ZNF442, ETF1, KCTD9, KIF13A, ZNF287, SLAIN2, WDR70, ARHGAP10, PPP1CB, ZSCAN21, SLMAP, VPS9D1, ZNF665, TCEA1,
LMOD1, PARD3B, NOL4L, CSPG4, ZNF791, FAM20B, DIMT1, ZNF45, CHURC1, LINC00630, RAB21, ZNF654, GNG12, MTX3, THUMPD2, CDC5L, ACVR1, ZNF613, UTP23, ZNF773, REEP3, SYNCRIP, TAF2, RHBDD1, ARL13B,
MED13L, MOB2, MYL9, DDX19A, TTF1, DNAH1, STK3, ACTN1, CASP8AP2, GINM1, ZNF644, UPF2, TAF1, CAPN7, PCDHGA6, ZFHX3, RAP2C-AS1, UTP25, TNS1, CEP89, SDAD1, CHRAC1, SORBS1, NGDN, ENOX2,
RNF185, ZNF627, TMEM175, SCAF8, SBDSP1, MCPH1, CDKAL1, RAP1A, FBXL3, PNPLA6, PCGF6, LINC01376, PDZRN3, ANGPTL1, HDX, PARVA, ZNHIT6, GEMIN5, MAP2K2, SEC23A, TASP1, ATRX, ZNF805, FAM133B, CTCF,
PPP1R16A, RNASEH1, BTF3, INO80, PNO1, RSU1, PITPNM1, TTC27, ANKRD13C, ZNF146, CBLL1, TOR2A, SETBP1, MBTPS2, KANK2, TLN1, NCKAP1, ITGB1, ZNF26, MEF2A, GAK, NAF1, ALDH1B1, ZNF543, APOOL,
RYK, ARID1B, C2orf76, RAB5B, OSTM1, API5, DEK, TOR1AIP1, ALKBH2, NUP133, ZNF354C, PDXK, SIN3A, MYH11, RRP15, LATS2, TENT5B, MED1, TIMM23B, PPIG, PHC3, INTS12, STEEP1, LRRC58, ZCCHC4,
LNPEP, UBXN11, SYDE1, DSTN, ATXN1L, WDR44, CDC23, ALG11, CPED1, ZNF703, MED17, EOGT, PRKRA, MAPK1IP1L, COMMD2, KCTD20, ROR1, SRF, ZNF845, KIAA0319L, CHKA, FRG1, KIAA1143, ZNF568, ARL5A
